microRNA set: protein disulfide oxidoreductase activity
Species: Homo sapiens
Database: miEAA, miRPathDB GO Molecular function mature

microRNAs (3):
- hsa-miR-6890-5p
- hsa-miR-193b-5p
- hsa-miR-149-5p
